Set: PANC0813
Species: Homo sapiens
Database: Harmonizome dataset CCLE Cell Line Gene Expression Profiles
Set type: cell line
Association: gene-cell line associations by differential expression of gene across cell lines
Measurement: gene expression by microarray

High expression (243):
CDC42EP2, CNIH1, MST1R, ST14, PYCR3, SNW1, NXF1, ACP6, CHURC1, ELOVL6, SNX6, PNP, SPTLC2, MRGPRX1, BID, PRSS3, IGLV3-25, PHACTR3, ADGRF1, SPNS2, UNC45B, PIP4P1, ESAM, EPHX3, DEFB121,
ZDHHC3, PRSS3P2, LTBR, CARD18, DHRS9, LMOD3, HS3ST1, TRAV20, MYH7, GMFB, TMPRSS4, TM2D2, LETM2, AGO2, RFPL1, PP12613, HOXB7, TTLL5, DGCR2, INSL6, TGM4, FLJ23867, BCL9L, CSH1, ANKRD31,
PPP1R2C, MTAP, SCEL, SP100, TAP2, MYD88, LINC02873, PRSS1, SPATA46, PPP2R3C, LOC145845, IFNE, WFDC8, RTEL1, DOLK, LY6S-AS1, CST6, B3GALT5-AS1, ZDHHC5, ITPRID2, BSPRY, ALKBH1, TMEM51-AS1, NAPRT, GALNT12,
PEX13, DLGAP5, PLPBP, SLMAP, STYK1, FAM111A, C3orf52, ADAM9, BAG4, OR2M4, CHMP2B, OLIG3, PRORP, TRAF4, PLEKHA7, FNDC11, EZR, ANKRD22, GJA10, COMMD5, LOC100506797, TRNT1, PLEK2, NEMF, OIT3,
LRRC57, MRPL49, BAZ1A, KCNQ4, ERG28, TOX4, VILL, POMK, GALR2, GARIN6, SCRIB, EAPP, CEACAM6, TMEM216, AHSA1, ACP2, CCRL2, B3GNT3, EXD1, PANX1, B3GALT5, HMGA1, ANGPTL3, SDHAF2, FLNB,
BMAL2, PAEP, AQP5, LOC100271832, ARHGAP5, STK39, CXCL5, MYH6, AP4S1, ARHGAP42, AKAP12, GOLGA6L2, LAMC2, DLST, BRWD1-AS1, DNTTIP1, MAP3K11, ZFP41, GCOM1, LINC00320, INSIG2, RELA, CGRRF1, TTLL9, SPATA6L,
GFUS, CASP4, RASA1, PDE8A, PLAAT4, PSMA6, PTK6, CASR, MROH6, SHARPIN, OSBPL5, ELOVL1, VPS37C, NOL6, GALNT7, DMRTA1, ARF6, CMTM7, B4GALNT3, PRMT2IP, IL33R, OR6W1P, ARHGAP27, LSM1, TMEM87B,
LOC91450, PMCHL2, CLP1, SAV1, APEX1, LINC02912, SLC45A4, OR8G2P, ANXA2P3, ZNF408, PTPN4, SLC45A3, WDR87, ESS2, TRBV7-3, DNAJA1, NAA40, GSDMD, SLC37A2, LPAR1, HSF1, LOC90784, CCNYL1, HSD17B12, CFL1,
ATG14, TEX101, ERAP2, CBARP, MYL12A, CAPN1, SERTAD1, SQOR, MYO19, MAPKAPK3, TTC9, MELK, SCNN1A, ISCA2, FOXI1, SOCS4, PKDREJ, OTOS, GSDMC, MAGEB6, ZNHIT2, SNX19, YDJC, CD274, SLC67A1-AS,
FBXL2, PRDM10-DT, DDX47, MARK2, CACNG1, FOSL1, TMBIM1, MTBP, ITGA2, ADAM20, RAD23B, ATP2C2, NEBL, POLN, CDCP1, LY6G6E, VIPR1, MGAT2

Low expression (185):
PLG PMF1 MIB1 NDUFA1 LDHAL6A RFXAP IDH3B ZSCAN5A BTN2A1 ATP5MC2 GGH TUBA1A PAN2 BNIP1 POLR3F SMIM26 NDUFAF5 NSFL1C MRPL54 TIPRL LOC100130700 DCTN4 DPY19L3 HAX1 KIZ
CRLS1 PSMD10 UQCC2 STK35 TBC1D20 PSTK RIMOC1 ZRANB3 NDUFS5 RHOQ ZNF343 TTC33 WARS2 CRNKL1 PRAF2 MRPS26 RABL3 ANKFN1 TGFBR1 DDRGK1 KDM4A ELP3 ZNF75A ZNF784 DDX59
PHPT1 RAB3GAP1 CCL23 INTS7 NANP DIRC3 ZSCAN9 CNOT6L ERCC4 PHF8 MAGED1 UXT AP5S1 USP21 SPAG7 FAM8A1 KAT14 HIGD2A TFDP2 MRPL42 CMC4 BBIP1 XTBD1 PRIMPOL LAMTOR4
OR3A2 RNF216 GZF1 MPP1 MED11 FLVCR1-DT ZNF133 NAPB VPS16 TOMM7 NAA20 TTLL11 NRDC PEMT GRAMD1A BTN2A2 DNAJC14 MEAF6 SBNO1 VPS41 PCNP ZBTB21 CRADD ZNF318 CYLD
LDHB FAM219A PCCB DXO BTN3A2 MINAR1 FAM120C AFG1L GPCPD1 PHF7 ASTN2 TMEM230 SAP30L VPS36 LOC100630918 SLC25A46 ZNF329 BTBD6 JPH3 PTRHD1 TAF8 RMC1 DTWD2 CLNK ALKBH7
C14orf93 COX7B TUT4 MCRS1 GNAS RABGGTA IGF2-AS COXFA4 GGPS1 UBE2Q2 VPS35L LOC100505811 PRDX3 ZNF337 SNHG9 KCNJ13 ZHX3 MICU2 ZNF606 SKIC2 PRKD3 SH3BGR PLA2G2E STAG3L4 TCAM1P
TSNAX SNRPB2 ZCCHC3 LONRF1 LOC100132891 ZNF830 MDM4 DHTKD1 PEX1 NDUFA13 INTS10 NUCKS1 RBFA IDH3G DYNLRB1 ARMCX3 PCED1A CCDC169 MKKS MICOS13 NXT1 SLC1A4 UBN2 PHLPP2 DCANP1
SESN1 TRIM35 RBX1 DPH5 ATAT1 TIGD7 TTI2 TRAPPC11 CDH20 HHIP
